Organism: Macaca mulatta
Source: Gene Ontology annotations
Aspect: biological process
Evidence codes: IBA biological aspect of ancestor; IEA electronic annotation

Genes annotated directly (3):
- ADM5 (adrenomedullin 5 (putative)): involved in, IBA
- ADM (adrenomedullin): involved in, IBA; IEA
- ADM2 (adrenomedullin 2): involved in, IBA

Genes annotated directly: involved in, IEA (9):
- EDN3 (endothelin 3)
- EDN1 (endothelin 1)
- A0A5F8APL3
- SLC1A1 (solute carrier family 1 member 1)
- NPPA (natriuretic peptide A)
- SCN3B (sodium voltage-gated channel beta subunit 3)
- EDN2 (endothelin 2)
- KCNQ1 (potassium voltage-gated channel subfamily Q member 1)
- GCH1 (GTP cyclohydrolase 1)

Further genes annotated to more specific terms (1):
- ADRB1 (adrenoceptor beta 1)

GO term: positive regulation of heart rate
Any process that activates or increases the frequency or rate of heart contraction.
Identifier: GO:0010460
Parent terms: is a regulation of heart rate; is a positive regulation of heart contraction
Child terms with annotated genes: positive regulation of heart rate by epinephrine-norepinephrine (1)
